feeding behavior
Xenopus laevis, Gene Ontology annotations

Behavior associated with the intake of food.

Identifier: GO:0007631
Synonyms: behavioral response to food; behavioural response to food; feeding behaviour
Parent terms: is a behavior
Child terms with annotated genes: adult feeding behavior (5); eating behavior (1)
Aspect: biological process
Evidence codes: IEA electronic annotation

Genes annotated directly (3):
- hcrt.L (hypocretin (orexin) neuropeptide precursor L homeolog): acts upstream of or within, IEA
- hcrtr2.L (hypocretin (orexin) receptor 2 L homeolog): acts upstream of or within, IEA
- hcrtr2.S (hypocretin (orexin) receptor 2 S homeolog): acts upstream of or within, IEA

Further genes annotated to more specific terms (6):
- cartpt.L (CART prepropeptide L homeolog)
- stat3.L (signal transducer and activator of transcription 3 gene 1 L homeolog)
- cartptl.S (CART prepropeptide like S homeolog)
- cartptl.L (CART prepropeptide like L homeolog)
- MGC145330.L (uncharacterized protein MGC145330 L homeolog)
- MGC145330.S (uncharacterized protein MGC145330 S homeolog)
